# DMRTB1 human tf ARCHS4 coexpression

Organism: Homo sapiens
Source: Enrichr library ARCHS4 TFs Coexp
Set type: genes whose expression correlates most with the named gene across public RNA-seq samples
Resource: http://amp.pharm.mssm.edu/archs4

Genes (299):
PRAMEF26, ZP3, SPEM2, ARL4D, ZNF735, AURKA, BOD1, DEPDC7, DMRTC2, NCAPD2P1, CCDC15, DPPA3, ZHX3, DPPA3P2, NLRP2, ZDHHC19, NLRP8, TSSK1B, RNF38, SOHLH2, TUBB8B, CLPB, CATSPERZ, GEMIN5, KHDC1P1,
TUBB8P9, CDK7, GGACT, SMCP, PRAMEF19, BCL2L10, SLC38A8, C10orf62, TUBA3D, CETN1, CCDC73, RP11-382M14.1, MEIKIN, FOXR1, RP11-402P6.15, TUBA3E, BMP15, RP11-432M8.17, PPRC1, SPMIP9, AURKC, ODF1, ANKRD30BP3, EZHIP, ACTL8,
ZSWIM3, PRAMEF25, PRAMEF18, RNF34, H1-1, BMP6, PDE8B, NAA11, PRAMEF4, WEE2, CCDC178, BOD1L2, ARMC2, AKAP1, TRIM77, C11orf40, RP11-88I21.1, HIPK4, PDCL3, ZNF215, ZNF723, DPPA5, ZIM2, TRPC7, TUBBP5,
CRISP2, TRIM75, PCP4L1, YBX2, UBE2Q2, SPATA22, HNRNPCL3, LYPD4, ACTL7A, CCZ1, TUBB7P, WDR87, MS4A14, TSSK2, TPRX1, OR8G5, TACC3, MOS, C19orf67, DCDC2, OTX2, NLRP9, HNRNPCL1, RBM46, HSF2BP,
CPEB1, ZP1, KHDC3L, SAXO1, OOSP2, AL356053.1, TDRD1, GDF9, MAEL, ZC2HC1B, SUPT20HL2, PRAMEF6, RP1-253B10.1, ATP1B3P1, ALG1L15P, MARCHF10, BTG4, ACCSL, ZSCAN5B, PRAMEF22, PRAMEF15, ZSCAN4, PHF7, GNA11, C16orf82,
ZNF534, USP2, CCDC27, HIC2, ZNF840P, SLC6A5, TPD52L3, ZIM3, CABYR, ASTL, TMEM252, KDM1B, ZP4, NT5C1B, SH2D4A, HSF5, GABRR3, SIN3A, ZNF280A, SH3GL3, BIK, FAM151A, BAZ1A, TOPAZ1, EIF4E1B,
RNF17, BRDT, PRAMEF27, GOLGA2P8, SPATA2, TLE6, PADI6, TEX19, TUBB8P7, NPM2, MAJIN, IQUB, SMKR1, SVOPL, JARID2, ZAR1L, SLC25A31, FKBP6, PHF8, REC114, HNRNPA1P8, GNA14, ABCC6P1, IL17B, TDRD6,
RGS22, NLRP11, UBQLN3, CFAP96, FAM222B, SOX30, FSCB, ADAD1, ACSBG2, CFAP58, TEX44, KPNA7, TET3, SPATC1, TFAP2D, TPTE, ARGFX, PGK2, NLRP4, FAM220A, CH507-42P11.2, RP11-20I20.1, ALMS1, PAIP1, GIP,
PKD1L3, MKRN6P, MICAL2, CCDC136, SKP2, HOMER2P1, FAM228A, OOSP1, KHDC1L, TUBA1C, RP11-554D14.4, PROSER1, UNC13C, PRR30, CLEC10A, CTB-25J19.1, TUBB8P6, RP11-341D18.2, VN1R32P, TECTA, TRIM60, GPR37, CIMAP1D, ARB2BP, ZP2,
SPDYC, KLHL10, TPRX2, DUXA, HPF1, PCNA, TAS1R1, TCP11, RP11-561N12.2, TUBB8, TCL1A, TUBB8P8, TENT4A, RP11-249L12.1, HENMT1, HNRNPCL2, NLRP5, PABPN1L, TPRXL, GPR39, CCNE1, ZAR1, C1DP2, RP11-638I8.1, TSPYL6,
DUXB, RP3-454G6.2, OOEP, CCNB3, SOX15, PRAMEF12, TUBB8P11, RP11-257K9.8, UBE2U, BTN1A1, MYLIP, PIWIL1, IPO8, DLGAP5, PTTG1, H1-7, DDX4, FAM217A, FAM13A, SPATA16, DNMT1, TUBB8P10, DRC11, NLRP13, PRAMEF20,
HDGFL1, MTMR3, RP11-402G3.5, CCNP, PRAMEF11, IQCF4P, DPRX, BECN2, DDX43, RP11-723O4.6, PNLDC1, TDRD9, SMC1B, UNKL, ZBTB49, SNAI1P1, ZNF679, KLF17, EBLN1, PRAMEF17, GTF2A1L, PRAMEF5, ZNF541, TBATA
